TG(20:3(5Z,8Z,11Z)/20:1(11Z)/20:2n6)
Homo sapiens, Harmonizome dataset HMDB Metabolites of Enzymes

Link: http://www.hmdb.ca/metabolites/HMDB51072
Set type: metabolite
Association: protein-metabolite associations by manual literature curation
Measurement: association by literature curation

Genes (34):
APOA1, APOA4, APOA5, APOB, APOC3, APOE, CD36, CEL, CES1, CETP, CPT1A, CPT1B, CPT2, DGAT1, DGAT2, LIPA, LIPC, LIPE, LIPF, LIPG, LPL, MGLL, MOGAT1, MOGAT2, MOGAT3,
MTTP, P4HB, PLB1, PNLIP, PNLIPRP1, PNLIPRP2, PNPLA3, PNPLA4, SLC27A1
